phosphate ion transmembrane transport
Drosophila melanogaster, Gene Ontology annotations

The process in which a phosphate is transported across a membrane.

Identifier: GO:0035435
Synonyms: phosphate ion membrane transport
Parent terms: is a phosphate ion transport; is a transmembrane transport
Child terms with annotated genes: phosphate ion export across plasma membrane (4); mitochondrial phosphate ion transmembrane transport (2)
Aspect: biological process
Evidence codes: IBA biological aspect of ancestor; IDA direct assay; IEA electronic annotation; IGI genetic interaction; ISS sequence or structural similarity

Genes annotated directly (6):
- Dic1 (Dicarboxylate carrier 1): involved in, IDA PMID:21130726; IBA
- Dic3 (Dicarboxylate carrier 3): involved in, IDA PMID:21130726; IBA
- Mpcp1 (Mitochondrial phosphate carrier protein 1): involved in, IGI with UniProtKB:P23641 PMID:37898376; ISS; IBA
- Mpcp2 (Mitochondrial phosphate carrier protein 2): involved in, IGI with UniProtKB:P23641 PMID:37898376; ISS; IBA
- NaPi-T (Na[+]-dependent inorganic phosphate cotransporter): involved in, IEA
- Picot (picot): involved in, IEA

Genes annotated directly: involved in, IBA (5):
CG6893 CG16736 Dic4 NaPi-III Dic2

Further genes annotated to more specific terms (4):
- CG10481 (uncharacterized protein)
- CG7536 (uncharacterized protein)
- CG2901 (uncharacterized protein)
- PXo (P[[i]]-sensitive XPR1 orthologue)
